Organism: Homo sapiens
Source: DisGeNET, all sources
Class: Sign or Symptom

Score 0.3 or more (1):
CXCL8

Score below 0.1, mostly text-mined (5):
PENK CRP MBP PDYN SUCLA2

Disease: Pain, Intractable
UMLS: C0030200
